# tRNA(Phe) (7-(3-amino-3-carboxypropyl)wyosine37-C2)-hydroxylase activity

Organism: Mus musculus
Source: Gene Ontology annotations
Aspect: molecular function
Evidence codes: IBA biological aspect of ancestor; IEA electronic annotation; ISO sequence orthology; ISS sequence or structural similarity

Catalysis of the reaction: 2-oxoglutarate + O2 + 7-[(3S)-(3-amino-3-carboxypropyl)]-wyosine37 in tRNAPhe = succinate + carbon dioxide + 7-(2-hydroxy-3-amino-3-carboxypropyl)-wyosine37 in tRNAPhe.

Genes annotated directly (1):
- Tyw5 (tRNA-yW synthesizing protein 5): enables, IEA; ISS; IBA; ISO

Identifier: GO:0102524
Synonyms: tRNAPhe (7-(3-amino-3-carboxypropyl)wyosine37-C2)-hydroxylase activity
Parent terms: is a 2-oxoglutarate-dependent dioxygenase activity; is a catalytic activity, acting on a tRNA
